# 15735721-Table2

Organism: Homo sapiens
Source: Harmonizome dataset GeneSigDB Published Gene Signatures
Set type: PubMedID
Association: gene-PubMedID associations by PubMedID of publication reporting gene signature
Measurement: association by data aggregation

Genes (48):
AQP3, ATP5MJ, BCL2L13, DDX60, DNAJB4, GRB14, HERC5, HERC6, HEXIM1, HPGD, HSPA1A, HSPA1B, HSPA6, ID3, IFI27, IFI35, IFI44, IFIH1, IFIT1, IFIT3, IFITM1, IRF7, ISG15, LAMP3, LAP3,
MX1, OAS1, OAS2, OAS3, OASL, PARP12, PDK4, PGRMC2, PRP4K, RIGI, SAMD9, SP110, ST8SIA4, STAT1, TDRD7, TLR3, TMEM97, TNFSF10, TRANK1, TRIM14, TRIM22, TRIM5, USP18

Study: PMID:15735721
Link: http://genesigdb.org/genesigdb/signaturedetail.jsp?signatureId=15735721-Table2
